Organism: Homo sapiens
Source: Enrichr library COMPARTMENTS Curated 2025
Set type: proteins located in a subcellular compartment
Resource: https://compartments.jensenlab.org/Search

Genes (12):
AKAP4, CCDC146, CCDC159, CCDC42, CFAP47, DNAJB13, FSIP2, IFT88, PMFBP1, SPATA6, SPATC1L, SUN5

Set: SPERM HEAD-TAIL COUPLING APPARATUS
